Gene set: MTF-1
Species: Homo sapiens
Database: Harmonizome dataset MotifMap Predicted Transcription Factor Targets
Description: metal-regulatory transcription factor 1. This gene encodes a transcription factor that induces expression of metallothioneins and other genes involved in metal homeostasis in response to heavy metals such as cadmium, zinc, copper, and silver. The protein is a nucleocytoplasmic shuttling protein that accumulates in the nucleus upon heavy metal exposure and binds to promoters containing a metal-responsive element (MRE). [provided by RefSeq, Jul 2008] (NCBI Entrez Gene Database, 4520)
Set type: transcription factor
Association: target gene-transcription factor associations predicted using known transcription factor binding site motifs
Measurement: association by computational motif search

Genes (3):
HMGA1 MT4 PDE4A
